# hypotrichosis 11

Organism: Xenopus tropicalis
Source: Alliance of Genome Resources disease annotations
Evidence codes: IEA electronic annotation

A hypotrichosis that has material basis in a autosomal dominant mutation of the SNRPE gene on chromosome 1q32.1.

Associated genes (1):
- snrpe (small nuclear ribonucleoprotein polypeptide E): implicated via orthology, IEA based on SNRPE (Hsa)

Identifier: DOID:0110708
Synonyms: HYPT11; SNRPE-RELATED DISORDER
Parent terms: is a autosomal dominant disease; is a hypotrichosis
